GO term: negative regulation of mature B cell apoptotic process
Species: Homo sapiens
Database: Gene Ontology annotations
Description: Any process that stops, prevents, or reduces the frequency, rate, or extent of mature B cell apoptotic process.
Identifier: GO:0002906
Synonyms: down regulation of mature B cell apoptosis; down-regulation of mature B cell apoptosis; downregulation of mature B cell apoptosis
Parent terms: is a negative regulation of B cell apoptotic process; is a regulation of mature B cell apoptotic process
Regulates: negatively regulates mature B cell apoptotic process
Aspect: biological process
Evidence codes: IDA direct assay; IEA electronic annotation

Genes annotated directly (3):
- BCL10 (BCL10 immune signaling adaptor): involved in, IDA PMID:15878976
- MIF (macrophage migration inhibitory factor): involved in, IEA
- CD74 (CD74 molecule): involved in, IEA
